SRCAP (Snf2 related CREBBP activator protein)
Homo sapiens, ChEA3 tissue library, lung

Content: genes co-expressed with the factor in samples of this tissue

Co-expressed genes (300):
POM121, KMT2D, ATXN2L, HCFC1, POM121C, SRRM2, EP400, PRR12, ATN1, ARID1A, KMT2B, SETD1B, CREBBP, MED12, FUS, PRRC2B, CIC, SMARCC2, SF1, MDC1, NCOR2, RERE, MAML1, SEC16A, FBRS,
TRRAP, NCOA6, ACIN1, PHC1P1, BRD4, SETD1A, CNOT3, PRRC2A, ZC3H18, PHF8, DHX38, SUPT6H, BAZ2A, NUMA1, REXO1, ZMIZ2, BAHCC1, JADE2, SAFB2, PRPF8, TMEM94, SAMD4B, HNRNPUL2-BSCL2, RNF44, MBD6,
TNRC18, ILF3, HUWE1, CRAMP1, PHRF1, CABIN1, SMC1A, MGRN1, PCNX3, SPEN, SFSWAP, CPSF7, ZNF142, CHERP, HNRNPUL1, LARP1, RP11-958N24.1, LENG8, UPF1, RAB11FIP3, RAVER1, WNK1, RAI1, SF3A1, CIZ1,
ZNF592, EP300, GPATCH8, CHD3, RNF40, UBAP2L, BRPF3, TAOK2, PHF2, BCORL1, CDC42BPB, MLLT6, PKD1P1, PCNT, SYMPK, SUPT5H, GAK, UBTF, KDM2A, TSC2, ZNF384, CCDC97, FBRSL1, KDM5C, MINK1,
DOT1L, DIDO1, BCL9L, SMCR8, ZNF609, DVL3, HNRNPA3, SMG7, RP11-1212A22.1, TNK2, HECTD4, SIPA1L3, SAFB, ANAPC2, CICP14, ABR, TENT4A, MLLT1, MCM3AP, MT-ND5, TBC1D10B, GIGYF1, BAG6, CLSTN3, FAM193A,
WIZ, YLPM1, GSE1, AKAP8, RP4-816N1.8, SRRT, AP3D1, ARHGAP35, ATXN1L, PIEZO1, ARHGEF11, PI4KA, MYO18A, HDAC7, TET3, ZMIZ1, EHBP1L1, INTS1, SKI, ZCCHC14, TAF4, PACS1, PLCG1, SMPD4, DROSHA,
TBCD, PTBP1, ZNF316, MAST2, NUP214, EIF3A, LMTK2, EIF4G1, SETD5, RP11-384K6.6, CPSF1, PHC1, SH2B1, ZBTB40, SNRNP200, PRRC2C, ZNF646, CAPN15, ASXL1, RBM33, FBXL19, NPHP4, POGZ, HTT, FOXP4,
MYH9, ACTN4, RANBP10, DLG5, GBF1, GOLGA6L5P, GGA3, ZMYM3, PATL1, CUL9, VAV2, PIK3C2B, PTPRF, DNM2, ZZEF1, TBC1D9B, MTOR, KHSRP, MED25, EME2, GAGE12J, DMPK, NLGN2, CCAR2, MYO9B,
SYNGAP1, H2AB2, ANKFY1, ANKHD1, CNOT12, SMG6, SIN3A, ZC3H4, ANKRD52, RBM25, PKD1, MAPK8IP3, CLCN7, MTA1, TUBGCP6, USP19, PLEC, PXN, SCAF1, FAM156A, MEGF8, WASH5P, PILRB, ADGRL1, MTCL2,
MT-ND6, GRIPAP1, SUGP2, GCN1, MZF1, ZNF318, EXOC7, BCL9, RIPOR1, SIN3B, PPIL2, HERC2, PTPN23, ZNF768, NPIPB5, HIRA, RAPGEF1, SLC38A10, SART1, SREBF2, CLUH, TMEM201, BLTP2, HNRNPUL2, YJEFN3,
ANKHD1-EIF4EBP3, PNN, CHD4, ITPR3, DDX23, ELF4, SNRNP70, EML3, ZBTB39, WDR81, STAG3L5P, XRCC3, MLXIP, NBEAL2, KAT6B, MNT, RP11-274B21.2, TNPO2, ATP13A1, NOTCH1, PPAN-P2RY11, RBM10, RPTOR, NPIPB3, SBF1,
PKN3, ZXDC, ARHGEF1, DTX2P1, ZFP41, ZSWIM8, PELP1, RP11-206L10.2, ZNF862, GAGE2E, PKD1P6, OBSCN, LAMA5, HNRNPD, NUP188, MPRIP, CSNK1D, RP11-231C14.4, REPIN1, RFLNA, DAG1, DHX16, RP11-424C20.2, RPRD2, DMWD
